# xinjiang

Organism: Homo sapiens
Source: Harmonizome dataset GeneRIF Biological Term Annotations
Set type: biological term
Association: gene-biological term associations from literature-supported statements describing functions of genes
Measurement: association by literature curation

Genes (41):
FTO, ADIPOQ, WNK4, PRDM16, KCNJ5, SFTPA1, BARD1, CD14, MMP9, PTGIS, APOE, SCNN1A, SOCS3, DAPK1, GGCX, MAPKAPK2, RGS2, TAP1, PON1, NR4A2, EPHX2, F2, NOS3, HLA-DQB1, PAH,
FURIN, HAVCR2, TGFB1, ERCC2, HLA-DRB1, ZFP36, NEDD4L, CYP1A1, APOA5, PRSS8, TBXAS1, GJB2, MTHFR, PON2, SFTPB, STEAP4
